Organism: Arabidopsis thaliana
Source: Gene Ontology annotations
Aspect: biological process
Evidence codes: IBA biological aspect of ancestor; IEA electronic annotation

Genes annotated directly (1):
- RAP74 (transcription initiation factor IIF subunit alpha RAP74): involved in, IEA

Genes annotated directly: involved in, IBA (19):
- AT1G03740 (Protein kinase superfamily protein)
- AT1G09600 (Protein kinase superfamily protein)
- AT1G33770 (Protein kinase superfamily protein)
- AT1G53050 (Protein kinase superfamily protein)
- AT1G54610 (Protein kinase superfamily protein)
- AT1G57700 (Protein kinase superfamily protein)
- AT1G71530 (Protein kinase superfamily protein)
- AT1G74330 (Protein kinase superfamily protein)
- AT3G01085 (Protein kinase superfamily protein)
- AT3G05050 (Protein kinase superfamily protein)
- AT4G10010 (Protein kinase superfamily protein)
- AT4G22940 (Protein kinase superfamily protein)
- AT5G44290 (Protein kinase superfamily protein)
- cdc2cAt (CDC2C)
- CDKC2 (cyclin dependent kinase group C2)
- CDKC;1 (cyclin-dependent kinase C;1)
- IBS1 (Protein kinase superfamily protein)
- ORG1 (OBP3-responsive protein 1)
- PHP (PLANT HOMOLOGOUS TO PARAFIBROMIN)

GO term: positive regulation of transcription elongation by RNA polymerase II
Any process that activates or increases the frequency, rate or extent of transcription elongation, the extension of an RNA molecule after transcription initiation and promoter clearance by the addition of ribonucleotides, catalyzed by RNA polymerase II.
Identifier: GO:0032968
Synonyms: positive regulation of RNA elongation from RNA polymerase II promoter; positive regulation of transcription elongation from RNA polymerase II promoter
Parent terms: is a positive regulation of DNA-templated transcription, elongation; is a regulation of transcription elongation by RNA polymerase II; is a positive regulation of transcription by RNA polymerase II
Regulates: positively regulates transcription elongation by RNA polymerase II
